Structure: P1
Species: Caenorhabditis elegans
Database: Alliance of Genome Resources curated wild-type expression
Description: The first (count from anterior-most) of twelve postembryonic blast cells for ventral cord motorneurons, ventral hypodermis, vulva, male preanal ganglion; ventral hypodermis in L1.
Identifier: WBbt:0006770
Synonyms: P1 post-embryonic blast cell
Parent terms: is a ventral cord blast cell

Genes expressed here (33):
- unc-40 (Netrin receptor unc-40): (Nematoda Life Stage, in situ reporter) PMID:8861903
- unc-73 (CRAL-TRIO domain-containing protein;DH domain-containing protein;Rho guanine nucleotide exchange factor 26;Triple functional domain protein): (Nematoda Life Stage, in situ reporter) PMID:9529254; (Nematoda Life Stage, in situ reporter) PMID:16140983
- let-70 (Ubiquitin-conjugating enzyme E2 2): (Nematoda Life Stage, in situ reporter) PMID:8670823
- mcm-4 (DNA replication licensing factor mcm-4): (Nematoda Life Stage, immunohistochemistry) PMID:21146520
- vab-15 (Homeobox protein vab-15): (Nematoda Life Stage, in situ reporter) PMID:11333230
- nhr-25 (Nuclear hormone receptor family member nhr-25): (Nematoda Life Stage, in situ reporter) PMID:10772806
- nhr-40 (Nuclear hormone receptor family member nhr-40): (Nematoda Life Stage, in situ reporter) PMID:16920335
- hbl-1 (C2H2-type domain-containing protein;Hunchback-like protein): (Nematoda Life Stage, in situ reporter) PMID:12737800; (Nematoda Life Stage, in situ reporter) PMID:9917360
- cye-1 (G1/S-specific cyclin-E): (Nematoda Life Stage, immunohistochemistry) PMID:12606285
- ceh-20 (Homeobox protein ceh-20): (Nematoda Life Stage, in situ reporter) PMID:15750187
- lin-39 (Homeobox protein lin-39): (Nematoda Life Stage, in situ reporter) PMID:16412617
- hlh-3 (Helix-loop-helix protein 3): (Nematoda Life Stage, in situ reporter) PMID:18586090
- lpr-1 (Lipocalin domain-containing protein;Lipocln_cytosolic_FA-bd_dom domain-containing protein): (Nematoda Life Stage, in situ reporter) PMID:19269285
- cul-2 (Cullin-2): (Nematoda Life Stage, immunohistochemistry) PMID:10587644
- let-502 (Rho-associated protein kinase let-502): (Nematoda Life Stage, in situ reporter) PMID:10208747
- dpy-19 (C-mannosyltransferase dpy-19): (Nematoda Life Stage, in situ reporter) PMID:11023868
- ref-2 (Zinc finger transcription factor ref-2): (Nematoda Life Stage, in situ reporter) PMID:17244357; (Nematoda Life Stage, in situ reporter) PMID:23586691; 1 more
- lin-14 (Protein lin-14): (Nematoda Life Stage, immunohistochemistry) PMID:2922060; (Nematoda Life Stage, immunohistochemistry) PMID:1916265
- unc-6 (Netrin unc-6): (Nematoda Life Stage, in situ reporter) PMID:20382828; (Nematoda Life Stage, in situ reporter) PMID:8562088
- egl-18 (Putative transcription factor egl-18): (Nematoda Life Stage, in situ reporter) PMID:14975731
- elt-3 (Transcription factor elt-3): (Nematoda Life Stage, immunohistochemistry) PMID:10191044
- unc-83 (KASH domain-containing protein;Nuclear migration protein unc-83): (Nematoda Life Stage, immunohistochemistry) PMID:11748140
- plx-1 (Sema domain-containing protein): (Nematoda Life Stage, in situ reporter) PMID:11959816
- mel-11 (cGMP-dependent protein kinase interacting domain-containing protein): (Nematoda Life Stage, in situ reporter) PMID:10208747
- psa-3 (Transcriptional coregulator psa-3): (Nematoda Life Stage, in situ reporter) PMID:16824957
- apr-1 (Adenomatous polyposis coli protein;Adenomatous polyposis coli protein-related protein 1): (Nematoda Life Stage, immunohistochemistry) PMID:10766743
- qua-1 (Protein qua-1): (Nematoda Life Stage, in situ reporter) PMID:16502424
- pax-3 (Paired box protein 3 homolog): (L1 larva Ce, in situ reporter) PMID:26953187
- wrt-8 (Warthog protein 8 N-product): (Nematoda Life Stage, in situ reporter) PMID:10523520
- dpy-7 (Cuticle collagen dpy-7): (Nematoda Life Stage, in situ reporter) PMID:9121480
- ets-4 (Transcription factor ets-4): (Nematoda Life Stage, in situ reporter) PMID:11175356
- daf-3 (Smad protein daf-3): (Nematoda Life Stage, in situ reporter) PMID:9334330
- daf-12 (Nuclear hormone receptor HR3;Nuclear hormone receptor family member daf-12): (Nematoda Life Stage, in situ reporter) PMID:10859169
